Organism: Xenopus tropicalis
Source: Alliance of Genome Resources disease annotations
Evidence codes: IEA electronic annotation

Associated genes (3):
- alpi (alkaline phosphatase, intestinal, gene 1): implicated via orthology, IEA based on PHO8 (Sce)
- alpi.2 (alkaline phosphatase, intestinal, gene 2): implicated via orthology, IEA based on PHO8 (Sce)
- alpl (alkaline phosphatase, liver/bone/kidney): implicated via orthology, IEA based on ALPL (Hsa), Alpl (Mmu), PHO8 (Sce)

Disease: infantile hypophosphatasia
A hypophosphatasia that has material basis in homozygous or compound heterozygosity mutation in the gene encoding tissue-nonspecific alkaline phosphatase (ALPL) on chromosome 1p36.
Identifier: DOID:0110914
Synonyms: HOPS; HPPI; phosphoethanolaminuria
Parent terms: is a hypophosphatasia
